PMC7581777-41419 2020 3029 MOESM6 ESM.xlsx-MNX1 ChIP-Symbol MNX1
Homo sapiens, Enrichr library Rummagene transcription factors

Study: PMC7581777
Set type: gene sets mined from supplementary tables of open-access papers
Resource: https://rummagene.com/

Genes (592):
FGFR2, CDH24, PRPH2, SPRTN, PRICKLE3, HDAC4, PCDHGA2, TMEM88, PCDHB14, PELI1, L1CAM, SIX3, HNF4A, SYNCRIP, NEFM, AGAP2, RTN4RL1, ELMO1, ADAMTS15, MAML2, PCDHGC5, LRFN4, MSL1, CHRM5, CETN1,
CNTD1, DCLK1, SEMA3A, SENP3, ADORA1, SUSD4, SKIDA1, KIRREL1, KLF9, SLC12A6, FEZF1, RASAL2, IHH, ACTL7A, MAP3K14, SIPA1L2, JMJD8, TM9SF1, TMEM253, PPP2R5C, SFRP2, MSANTD1, SLC25A46, RPP25, ZSWIM5,
CHST7, CHMP7, TRPC1, NAP1L5, MLH3, KRTAP16-1, RRAGA, RUNDC3A, MPL, PRKG1, MAGI2, RNF208, KLHL33, LRRTM3, B4GAT1, TSSK3, PCDHGA6, KAT6B, STRCP1, LHX9, SLC17A6, NXPH3, CRABP1, KRTAP1-5, IRS1,
TAAR5, POC1B-GALNT4, NEFH, KBTBD7, MYT1, HES1, P2RY1, CASKIN1, TNK2, NUP188, RNASE13, KCNA6, RIOX1, ASPHD2, SOCS3, H1-1, COA3, ADRA2C, SEMA4F, WNK2, PCDHA11, IGFBP1, ADRA2B, TSSK2, AP2A2,
ELAVL4, SCRT2, LHX6, NPPA, ASPHD1, HS3ST2, TSHZ1, PLEC, TENM4, TMEM164, KLHL34, APLNR, MAB21L2, F8A3, PRCC, MYO18A, NR4A3, E2F3, TLCD1, KRTAP17-1, NALF1, PRICKLE1, CLDN3, ANP32CP, PLXNA4,
SMG8, IGF2BP1, CACNG3, FBXL6, BRWD3, LMX1B, FAT4, CFAP184, IQSEC1, SKI, GALNT4, MAB21L1, FZD9, INO80D, SEZ6L2, SIX6, PCDH18, GANAB, POU6F1, SLC35E3, VWC2L, ABCA1, YBX2, USP11, NR2F2,
POGLUT1, TBR1, ANGPT4, PHF21A, F8A1, RAB11A, TCF7L2, LIN9, KRTAP1-3, HOXD10, CUX2, MARCHF4, PSME3, MESP1, ZMYND8, SKOR1, MAPDA, TAOK1, LYRM1, DAB2IP, GLI2, RADIL, SLC6A6, FZD4, NGRN,
EN1, TMEM121B, GMPPB, MAF, LRFN5, KCTD11, IER5, RBFOX1, NTN4, PCDHGA9, TUBB4B, GALNT10, GABRB3, ZMYND11, CASK, NEK11, WBP1, HOXC5, KRTAP1-4, SLC52A2, PRAF2, SH3PXD2A, SMARCA1, PNMA1, LCMT2,
VSIG2, CAPN6, IGF2, TNRC18, TSSK4, CAMKV, POC1B, HOXB1, NTSR1, SLITRK1, HOXA3, TTI1, EPHA10, CHAD, DLL4, HSPA1L, PRR9, EXOC8, PDE11A, SULF2, ARHGAP23, WSCD2, YRDC, RPL36A, CAMK2A,
STAC2, OAF, UBTF, ANP32A, DDX17, SYT11, BMP4, HSPA1A, PGAM2, LTB4R2, CRK, TMEM125, PDE4DIP, OTUD5, OSM, KRTAP1-1, POU5F2, LRATD2, MAML3, FOXC2, HYAL2, LMNA, RNF167, PIGC, SNPH,
PBX1, NKX2-4, HGF, SLC6A9, ADCY8, LRRC30, FBXW2, OTC, ZXDA, MID1, SLC39A10, BEND3, TMEM115, CDC50B, ZFR, FZD7, SLC27A1, PSMD11, H1-10, NTN3, IFFO2, TSHZ3, SIX1, FAM181A, H2AC4,
KRTAP3-3, SPATA25, CPEB3, ADRB2, HOXB6, PCDHB15, ZXDB, NFAT5, ARL4D, RNF148, CDK13, WNT10A, MBD5, TIGD3, ACOT7, ANKRD50, CCN1, CDKN1C, KLHL41, TMEFF2, CELF2, RBM14, CSTF2T, MYLIP, ABHD16B,
PCDHGA3, KCNG1, ESM1, RBM39, KRT27, ATP8A1, MFRP, AJUBA, CELF6, PCDHA8, WFIKKN1, RAPGEFL1, ACTL7B, AP1B1, TSSK1A, NTRK3, CNGA4, TYSND1, PRLR, UNC5A, GATA2, SPTBN2, ADGRL1, MCTS2, ZBTB9,
CNNM2, DRAP1, P3H3, EPHB2, PDE3A, HPS6, ASTE1, HAPLN4, FGD1, POU2F1, NRXN3, UNC79, NOG, HTR1A, SOX11, KMT5B, DVL1, FAM229A, PTEN, KCNV2, MYADML2, FNDC11, ADRA1B, UTS2R, SIX2,
GRIN3A, LGR6, ADRB1, VAMP3, KCNAB1, SLC25A11, FOXD3, DVL1P1, PAPOLB, PLCH2, ASIC2, KLHDC7B, HOXC10, PRPF19, GFAP, SFN, ARHGEF9, KCND2, DLX1, NMS, TMEM95, AGAP3, FBXL22, SEZ6, XPO1,
FFAR2, MAP4K2, NTMT2, HAX1, HTRA4, WNT4, CCIN, FBLN5, MEX3A, CNTNAP1, PCDHA1, TSSK1B, WDR81, CNIH2, AR, SLC6A8, TICRR, LRP1, PPP2R2C, ELF5, DCDC2, TET3, NRBP2, VSIG10, KCNJ16,
PRICKLE2, ETV4, DGKE, RXRG, ETV1, TMEM174, TGFB3, ADGRA1, RAP2B, PIGN, JUNB, ARC, MGAT2, ASIC4, RANGRF, TNFRSF19, KLHL21, VEZF1, LPAR6, DCUN1D3, RBM14-RBM4, CYC1, MRPS18B, USP21, ATF2,
NNAT, SLC4A4, EMSY, KCNH4, MSX2, PTHLH, AAK1, MAGI1, YLPM1, PAX1, DLX3, ZBTB37, RPL36AL, USP2, SOX8, ABCC10, KDM2B, FIGN, CARD14, PGP, TMEM200B, USP38, C1QTNF3, DLC1, TFAP2D,
CACNA1B, PDE4B, ADAMTS17, PABIR1, POLD4, EGR2, SRGAP3, TMEM236, RAB30, LRRC3C, PCDHB4, STUB1, TSPEAR, MARS2, ANKRD52, LRRC26, ENTREP3, F8A2, ORC4, TLE4, HOXC6, PPP1R10, ADNP, MN1, SPON1,
HOXA11, EPHB6, MARCKSL1, SLC61A1, CACNA1A, WHRN, RBM15, CAPRIN1, ZSCAN25, C1QTNF5, H2AC8, STRC, SLC52A1, TMSB4X, ABCD2, POU4F2, IGF1R, FAM20C, STK40, GSC, OTX1, CNP, SOCS7, DNMT3A, BDNF,
SGCZ, TRIB1, ADGRD1, TXNDC11, DOLK, PAX9, SMOX, KCNC4, SHROOM4, HEXIM1, NOP2, LRRC4, ARTN, KLHL38, RARB, FZD2, YTHDF1, RGS8, PSD3, ST7, HOXB8, PCDHA6, PHF12, RGS9BP, RHBDL1,
PTGR3, KCNA3, LHX2, SPACDR, ARVCF, FSCN1, DMTN, FAM78A, GRINA, UBQLN3, PIGM, SCRIB, ANKRD27, SOX9, CCR10, TOGARAM1, DPYSL2, FIGNL2, SPAG7, PRDM1, MAPK12, OVOL2, PRDM12, CTBP2, KRT17,
KRT79, FZD10, SEMA6C, IMPDH1, KCNH2, KIF3C, SSPN, ZNF219, SSH3, PSD2, KCNB1, CHST2, CELSR1, GALNTL6, MARCHF1, LHX5, ZBTB48, GPRC5D, GLRA2, HNF1A, CEND1, SLC3A2, TADA2B, NR5A2, RRS1,
CCDC80, CACNG2, PLPP3, PPM1L, PSMD6, KRT25, AHCYL1, NRXN1, HOXA9, WIZ, EVX2, SACK1H, IFITM10, GRM7, ZBTB7B, RHOBTB2, HNRNPU
